# daf-16 (Forkhead box protein O) (part 1 of 6)

Organism: Caenorhabditis elegans
Source: TF2DNA, genes with a predicted binding site upstream

Predicted targets (16280):
W02H5.10, F36A2.2, gon-14, comt-1, Y51A2D.18, str-143, clc-14, sec-8, fipr-25, plk-2, F46C5.7, F59B1.4, F16B12.6, F56G4.7, tbc-6, F25H2.3, sru-1, gtnt-21, C14H10.2, F40A3.7, ZC204.14, T22D1.3, ZK154.5, ifd-2, fbxb-80,
mls-1, nssp-54, psr-1, ragc-1, rtcb-1, C36B7.3, smg-1, fbxa-7, C16E9.2, T27E9.2, citk-1, B0001.2, cnnm-1, wnk-1, rund-1, scl-25, vha-11, T27C5.12, D1054.19, polk-1, F13A7.11, dnj-8, daam-1, gst-2, uri-1,
K08H2.7, F54D10.5, ftt-2, swd-2.2, K01F9.2, ensa-1, srg-2, K09F6.4, fbxa-97, srb-16, H08J19.1, cTel3X.1, C06A12.8, C25F9.15, cutl-14, gcy-13, gcy-33, clec-70, Y39F10A.2, F12F6.8, C25A1.16, C29F5.5, ctps-1, ekl-7, T10G3.3,
ZC449.8, C06H2.7, cdr-2, fbxa-179, Y116F11A.3, ZC239.16, unc-45, C16C8.22, W02H5.1, B0554.3, cyp-35A3, lin-31, dnj-12, srab-21, shl-1, tat-3, col-158, CC8.2, ZK666.1, mrpl-48, clec-196, hex-2, B0478.3, T02H6.8, Y81B9A.3,
F55H12.3, atp-1, F46F5.4, F37H8.7, set-10, C49C8.1, srh-19, Y55F3AM.11, T16D1.1, dod-24, D2030.3, acdh-2, C01H6.4, snf-2, ceh-22, Y47G6A.13, sra-26, Y39H10A.4, ZC334.7, F57C2.5, C15H9.9, Y32H12A.6, fbxa-14, fbxb-72, B0228.8,
cdk-11.2, F56B6.6, F40F8.3, F53B1.9, kin-1, C17G1.14, F27D4.7, F31F7.2, F41E6.12, pho-8, F19B6.1, H12I19.116, nhr-146, jtr-1, C26B9.6, K08C9.9, Y105C5B.1, C53B7.2, C36C9.6, igdb-3, nhr-23, K09C4.9, Y69E1A.3, M04G7.1, K07A1.1,
Y52E8A.1, F26H11.8, Y60A9.1, mrpl-11, ZC373.5, grk-1, Y105E8A.21, T07E3.3, sri-50, rimb-1, Y57G11C.48, F17A9.4, hsp-16.49, F46C8.1, fbxc-7, C02F5.5, B0207.11, col-43, daf-31, T28D9.11, C15A11.4, ceh-93, F08F1.9, nas-16, let-2,
Y39H10A.5, fbxl-3, W02B12.12, hop-1, T20D4.19, T20B12.7, irld-52, clec-207, mks-5, F21C3.7, C28G1.2, dhs-22, ptr-24, srh-234, clec-2, gos-28, srz-23, F57B1.5, sor-1, ZK39.10, F41F3.8, F29B9.11, F44D12.19, spsp-1, mdt-17,
srh-159, mig-14, gpx-8, sop-2, C07A4.3, dmsr-7, Y54G2A.73, srx-51, C36B1.9, fbxa-196, ndx-6, cya-2, idpc-7, clec-176, emc-1, F35E12.10, cyp-44A1, Y51A2B.5, ceh-43, shc-2, T22H2.4, sap-49, C44B7.11, F56A8.3, ttr-14,
fbxc-53, F53F8.3, lin-24, clec-181, F11C1.7, R11E3.1, C27D6.1, cyp-33C3, C35D6.3, F31F4.1, hlb-1, rab-33, C14B1.3, snfc-5, nhr-228, gcy-19, ZK1098.11, W03B1.3, sbp-1, bgal-2, Y69E1A.5, F46C5.6, clic-1, F22E5.13, Y37E11B.1,
C40H1.9, F39D8.3, ZK1058.9, Y39C12A.9, sucl-1, ast-1, str-7, dgtr-1, T05A12.6, K07A1.6, hda-3, srw-144, C12D5.10, sptl-1, Y73B6A.2, msd-2, col-51, unc-73, dsl-3, C16D9.5, srxa-11, F11D5.1, prmt-9, F55C12.6, tkt-1,
Y18D10A.26, F42A8.1, Y43E12A.3, F40G12.7, C17E7.9, cpg-2, C25D7.10, col-36, prmt-4, puf-3, T22C1.9, oac-30, hid-1, Y32B12B.2, ced-8, dhs-1, F12E12.3, fip-5, ctbp-1, clec-109, srw-51, mfsd-8.2, F35G12.5, msrp-5, clec-166,
C05G5.5, ZK1053.2, mdt-4, sdz-6, R03C1.1, crp-1, M106.3, srd-1, slc-5A12, W09B7.1, F28E10.4, srg-64, F28E10.1, dcap-2, cest-30, srt-44, eas-1, W06F12.3, F41E7.6, F59C12.4, T03F1.11, F29D10.1, str-244, C01B9.1, csn-2,
chil-14, srg-14, srb-8, K04F1.1, tres-1, cex-2, htas-1, F40G12.2, T19E7.6, fbxa-13, C53D6.10, C03B1.4, swsn-9, F07G11.7, tpst-1, T27A8.2, ifp-1, K08F4.3, gtnt-41, Y27F2A.10, srbc-1, his-57, F36H5.9, F59C6.3, rsu-1,
his-69, vet-1, iff-1, Y45G5AM.5, EEED8.18, clh-3, ptp-5.2, his-46, osp-1, lgg-3, F56C3.8, Y47G6A.21, txt-10, F53A9.7, myrf-2, lip-1, F54E2.2, T05F1.2, unc-69, tbc-17, ets-4, acr-9, glct-6, C49G7.10, srw-139,
srd-49, C05A9.2, pas-5, kola-3, dnj-19, F57G4.11, tag-120, cdh-10, str-116, clec-241, K08D9.9, C25E10.13, hrg-7, mau-8, Y45G5AM.4, gldi-4, Y41C4A.22, T07H3.10, pho-7, fbxa-21, phf-15, Y45F10B.13, chdh-1, srj-11, haf-1,
nhr-206, pycr-1, pat-3, H10D18.5, C30G7.3, F07A11.1, ZK1320.13, Y38H8A.7, Y48E1C.1, mam-1, R09A1.3, his-58, nosr-1, Y49E10.29, spc-1, Y97E10C.1, B0496.2, pyt-1, Y48G1C.7, C01G10.10, ins-17, T10B5.10, Y47D7A.15, tftc-1, klp-3,
hpo-29, B0041.8, T20D4.17, cdkr-3, slc-36.5, natc-3, ugt-3, mrpl-53, sdha-1, mrps-16, F23C8.11, srr-4, F09C12.2, cpb-1, ben-1, glt-5, math-9, B0244.9, R06B10.1, C09B7.2, F55E10.2, F52H2.15, Y116A8C.43, F23C8.12, T28F2.1,
C25A6.1, lin-8, F36A2.14, prom-1, caap-1, xpf-1, pign-1, gpr-158, C47G2.4, gem-1, C37C3.1, prx-11, rbm-7, F40G12.5, D1086.9, F48E3.2, T15D6.9, srw-122, F42A9.3, str-56, srh-272, Y57G11C.1144, twk-37, Y25C1A.14, C43H6.4,
crh-2, btb-15, slcr-46.1, fbxa-36, pugs-6, nssp-14, Y17G7B.17, srz-104, pmk-1, B0281.4, lgc-7, srab-25, H14A12.5, R03E9.2, B0001.4, C35A5.6, H10D18.6, Y37E11AL.3, ZK1098.2, gsy-1, T27A3.5, F10G7.5, C55A6.6, ugt-19, ari-1.2,
ZC443.4, lipl-1, tsp-3, T27A1.1, secs-1, C07G3.10, gcsh-2, gpdh-2, Y40H7A.10, C06G3.3, R155.3, T06H11.2, ntl-2.2, C02D5.2, lgc-1, K07F5.15, Y37F4.4, efl-2, F38H4.16, ire-1, vps-16, ZK856.7, clec-74, C03B1.5, srz-60,
F31E9.6, F35H8.4, T10B9.14, hch-1, comt-3, H23N18.6, ZC8.6, F35D11.1, Y71H2AM.25, Y43F8C.6, K08F9.3, hal-2, F53H2.1, R10E8.5, twf-2, srab-12, sph-1, rpl-17, Y43F8A.2, Y27F2A.6, mrp-8, sdha-2, F22E5.20, R11G10.4, tgn-38,
T16G1.3, syx-18, ZK816.1, mrpl-37, lpr-3, M01F1.8, R05A10.3, nhr-92, rabi-1, col-139, C38D9.8, msp-33, C31H1.2, R144.11, ZK697.1, tsen-2, M05D6.1, srx-93, nhr-197, ZK867.2, C17H12.5, F28H1.5, nhr-106, C35E7.3, acr-10,
T25G12.2, slc-30A5, lars-2, nas-2, W10D9.2, Y56A3A.6, T23B3.5, cox-4, Y37E11AM.2, ppcd-1, R13D11.10, chn-1, algn-1, T28B8.3, Y54H5A.2, soc-3, C04E7.4, C12D12.1, cpb-2, asg-2, H13N06.7, usp-4, cng-2, nstp-10, ace-4,
ccep-135, spp-8, cpr-8, sar-1, T03F6.6, twk-18, lgc-31, srg-54, pud-4, C06C3.12, dop-5, R11D1.4, tpk-1, F25B3.2, F44A6.5, Y47D3A.1, W03F9.11, H05L14.1, ins-20, sre-6, F53A2.3, smc-4, K04G2.12, F23F1.4, T03F6.4,
atf-6, glp-1, twk-29, smd-1, C16D9.6, nlp-45, hhat-2, F54D8.6, F43G9.21, clik-1, mtm-5, mfsd-8.5, F59A6.4, W01C8.5, mtcl-1, zig-10, daf-3, lin-28, suro-1, C33B4.5, Y80D3A.8, T05C1.1, C08B6.14, haf-9, M02D8.2,
F56D6.13, cah-1, mlt-2, mans-1, nas-17, gsto-2, T08G3.6, hsp-43, spr-3, rsp-5, K12H6.5, K09E9.1, T14G10.8, M7.8, mys-2, crim-1, F27C8.2, Y51H4A.938, eif-3.E, ZC239.2, F21C10.5, sms-2, Y116A8C.9, egl-47, Y70C5A.3,
Y43F8B.29, nlp-39, pafo-1, rml-4, W01A8.2, F17E9.5, C49A1.10, R07B1.6, Y73C8C.10, F28H1.1, srw-119, ldh-1, plc-4, fshr-1, R119.1, fbxa-99, mrpl-36, atg-18, pfd-1, F15H10.10, srbc-48, flp-11, T11G6.7, vps-15, elp-1,
tin-10, otpl-6, trpp-12, Y105C5B.3, ZC84.6, R03H10.1, nhr-193, C28C12.11, ZK783.3, iglr-2, K07A1.15, ZK228.13, Y57A10A.24, ctsa-2, spe-15, nifk-1, ndx-4, str-258, H25K10.1, C18D11.7, ifa-3, Y38E10A.3, str-93, Y48G9A.11, stc-1,
srg-30, F21G4.1, col-20, prp-9, F19G12.2, K07A1.5, F40E3.3, Y38H6C.13, T22D1.2, spp-12, fbxa-215, pole-2, npr-20, ins-1, hel-1, F53G12.8, lrpc-1, C29E4.12, K07A1.17, ntl-11, hpo-28, drd-5, metl-9, Y45F10B.9, F07C4.10,
srg-59, adsl-1, C08F11.3, Y71A12B.15, R03G8.3, T26G10.1, F09G8.7, lhfp-4, tag-294, dnc-2, C24A3.1, dop-3, W05B10.6, dnj-13, tag-343, ZC196.4, fbxa-139, ubc-24, bud-13, hacl-1, str-13, egl-43, F53F4.16, F09E10.7, gdh-1,
lys-3, T05F1.7, cct-6, E02H1.6, ZK1290.10, Y62F5A.10, C26B9.1, vps-4, tbb-4, E04F6.9, K02E7.4, T25B6.1, vmo-1, tag-296, F47B3.2, selt-1.2, Y54E5B.2, W02A2.8, nhr-149, F22G12.3, Y59E9AR.1, col-181, pinn-1, ZK354.8, amt-3,
C53A5.17, fbxa-203, F09G8.10, sru-11, hrpf-2, R12B2.2, F47B7.2, R09H10.1, C09D4.3, vps-34, eol-1, K07H8.7, K03D3.14, dhs-23, F43G6.4, C06A5.12, zipt-3, srw-57, nhr-242, C24B5.4, srx-113, str-125, F10G7.12, Y57G7A.5, C05D9.7,
tre-4, trt-1, W10D9.3, cyp-33C12, Y41C4A.18, cyp-13A2, C49C3.6, fahd-1, C34C6.3, try-4, chst-1, sre-7, pgp-1, B0261.8, C47G2.3, F41C6.4, C17H12.3, map-1, col-3, tsn-1, fbxc-51, F28C10.4, sec-10, rbm-25, srab-17,
mrpl-23, Y67D8C.2, col-151, srsx-16, npp-12, fipr-4, B0212.6, T12B3.2, H20E11.2, srh-165, F49B2.3, irld-13, best-8, gst-28, tsp-12, D1081.11, F46F5.16, F14D7.2, C06E2.9, W05F2.6, F53B3.3, F16G10.8, K10D11.2, dhs-29, amt-1,
nceh-1, B0365.9, ZK809.5, sqv-3, ipp-5, ssna-1, K10B3.1, srt-61, nadk-1, F46B6.13, ZC487.2, F25H2.4, T01B7.5, F28G4.2, ZK1086.2, nssp-38, fbxb-37, slfl-5, maoc-1, C33G3.5, srh-305, ttbk-5, his-6, lin-42, K11E4.1,
pfd-5, bus-18, Y110A2AM.1, ncx-7, nkat-3, sru-17, aakg-4, K02E2.1, T20F7.1, T19D12.10, tyr-4, Y39B6A.69, srbc-57, let-711, dhs-8, skpo-3, eftu-2, str-20, srx-47, clec-255, fbxb-6, rpl-7, dct-19, glel-1, H06H21.36,
lin-12, fbxc-38, C38C3.8, cnt-1, F55B11.2, F47B8.18, acc-1, C08F8.6, unc-86, F21C10.4, mxt-1, lron-15, dhs-13, C49A9.3, B0205.13, C50F4.1, Y73C8C.8, irld-11, alkb-7, mdmh-35, Y51H7BR.7, str-122, T07D1.5, C03G5.14, Y57A10A.31,
ttr-20, CC8.3, gtnt-57, alh-1, nhr-148, F55C10.5, Y43F8B.13, ncr-2, K01A2.5, oac-25, lgc-27, gcc-2, nstp-9, ech-3, pifk-1B, nhr-189, hst-3.2, F38B7.3, gcp-2.3, ZK105.3, delm-1, Y40B1A.2, Y57E12B.4, vhl-1, cmd-1,
nhr-280, T25B9.5, C06E8.5, nhr-99, T23F6.5, fipr-8, D2062.13, F59E12.1, alh-11, F44B9.9, dgn-3, vps-26, pas-1, R07E4.3, T09A12.1, K07F5.8, C18H9.5, cdt-2, mod-1, srbc-55, prp-3, Y73F8A.12, fpn-1.3, flp-27, him-18,
thn-4, srx-105, F23D12.8, ciao-1, unc-39, hil-8, ZK666.11, srbc-67, catp-1, tyr-1, F11G11.14, F26A10.2, F36D3.16, C29F7.10, ZK105.6, F35D2.1, srh-7, K08D8.3, srh-119, gtnt-29, C36B1.6, W04C9.5, acl-14, gst-38, C11E4.7,
rgs-8.1, B0432.11, T23G5.2, djr-1.2, rec-8, pes-10, T13G4.7, best-15, mom-2, rab-1, Y54G2A.41, cyk-4, B0511.11, srx-46, C26B2.2, lpr-5, sri-10, dpy-28, T19C9.10, W01D2.6, grl-23, C45E5.1, Y37H9A.2, tat-1, srv-17,
pcyt-1, bre-1, emg-1, C42C1.9, C08F1.8, best-22, W03D2.6, F10E7.5, Y38H6C.20, Y45F10C.6, Y47D7A.3, agt-1, srh-270, H05C05.4, W10C8.3, K04G2.10, F10G8.1, C16A11.4, nssp-81, fask-1, cdr-6, abhd-5.2, K02B9.3, ins-10, srbc-33,
F08F8.7, ZK632.11, ceh-33, sri-51, czw-1, F22B8.7, R13D11.11, srj-24, cysl-4, mec-2, csb-1, ZK899.2, gly-20, K11H12.3, dhs-9, fbxb-107, W04H10.5, K05B2.4, K07E3.1, snb-5, Y45F10A.7, F57B9.3, sid-1, ttr-59, srxa-4,
pgrn-1, pen-2, clec-95, F55F8.7, F59F4.3, clec-187, clec-137, nlp-26, ZK1290.5, mcm-3AP, F01D5.6, Y71A12B.8, lron-10, Y40C7B.4, F53C3.8, exos-7, C05D11.1, cpf-1, npp-23, grl-19, str-130, C50E3.13, cest-2.1, ZK669.3, Y39G10AR.15,
pold-2, catp-8, E02H4.6, ergi-1, sra-36, mrps-26, Y50D4C.5, snai-1, K12H4.6, F41D3.11, dnj-25, C34F6.11, skr-1, papl-1, T25B2.2, C17B7.5, nssp-73, tbcc-1, ifas-3, nhr-75, F11G11.4, C46H11.2, ZC239.5, ncs-4, rps-15,
C45G3.4, F01F1.11, R11G10.3, C37A5.6, ints-9, mrps-22, C52B9.4, fbxc-2, lgc-25, sec-12, ceeh-2, abf-2, ZK1240.3, F43E2.1, pms-2, srh-83, ZK546.2, ftn-2, spp-22, dao-6, clec-107, idpp-10, F15E6.6, prp-8, ncap-1,
gyg-1, fkh-4, C35B8.3, F55H12.4, rmd-2, srj-5, hlh-30, marc-6, C53H9.3, nspa-2, Y54G2A.32, wago-5, copd-1, metl-17, Y110A2AM.4, dct-8, W09B6.4, endu-2, F58E6.5, T10E9.8, lhgd-1, C17H1.2, rplp-2.2, clp-10, M151.9,
T05F1.4, F09C6.13, C13B9.2, tag-123, C27D6.3, fat-3, C29F9.2, dyla-1, lin-11, srsx-22, sdz-24, B0025.4, M01H9.3, M199.7, lido-8, nssp-62, snpn-1, smo-1, rfip-1, T13G4.1, W02H3.3, Y116F11B.6, Y75B8A.37, ptp-5.3, F56C3.7,
F18E3.10, R07E3.1, K02E2.7, R04A9.3, Y48B6A.13, 21ur-9334, ZC178.1, R12E2.13, K08E5.1, etfr-1, T26H5.11, clec-57, oma-1, fbxa-126, K08D8.9, ccch-3, Y102E9.5, F48F7.3, enri-1, his-5, ZC513.14, srlf-30, ric-8, mac-1, txt-7,
gex-2, C34B2.9, best-5, chhy-1, grp-1, srh-193, enpl-1, rde-10, lon-1, idpc-3, str-252, prmt-1, lips-5, add-2, eak-6, fbxb-2, sand-1, F56F4.4, W03G1.5, D1086.11, F16B4.2, clec-50, btb-9, emb-8, R09E10.6,
epg-8, lin-18, clec-112, Y43C5A.4, flp-34, F31F6.2, bath-23, B0416.7, cutl-15, srsx-15, ZC395.4, nex-3, rgs-9, egrh-3, clec-203, F28H7.3, adk-1, grl-31, cyp-34A9, gcy-5, Y68A4A.13, srd-64, glc-4, ebp-3, grl-1,
Y77E11A.3, nssp-87, sre-31, D2005.6, nhr-65, rrc-1, 21ur-14437, F59D12.2, T13F3.6, cyp-34A1, imp-3, cutl-28, F55C12.4, ctf-18, fbxa-125, pcp-3, cest-16, C09D4.9, D1086.3, Y19D10A.1, Y73B3A.7, glo-3, F11A5.15, K03H6.5, pqn-2,
Y75B12B.8, C26B9.3, ZK757.2, gda-2, glod-4, cog-1, F48G7.8, F20G2.2, Y71G12B.25, K07H8.2, nlp-40, app-1, lips-12, C26E6.12, str-27, ZC196.8, acox-1.1, clec-85, fbxb-114, slc-25A29, T26C5.4, srlf-34, srh-15, ipmk-1, F19G12.9,
F20E11.18, T22F7.3, mai-2, cnnm-5, txt-3, F26G1.11, mom-4, cln-3.2, AC8.4, T21G5.1, F54F2.9, Y43F8C.13, C10G8.3, srh-282, cert-1, orc-1, egal-1, VC5.2, srv-24, plc-1, lurp-3, K03H1.13, fbxl-1, C14F11.4, hlh-25,
dnj-1, sri-57, nspe-4, spig-16, K09H9.5, swt-5, F40G9.8, C56E6.4, tag-281, Y54F10AM.8, mpst-6, nssp-61, ssp-33, F13H6.5, nfyc-1, tcab-1, klp-12, tag-276, C33G8.13, Y56A3A.22, pqn-71, dim-1, srw-115, F46B3.15, C08D8.1,
spe-39, clec-111, cids-1, F59B2.8, ZK287.4, lim-7, Y45F10B.8, F41G3.20, R53.8, cyp-25A4, linc-1, str-88, galt-1, str-222, ZK666.14, snpc-3.2, F26D11.2, T24E12.10, Y119C1B.1, Y7A5A.2, Y53H1A.7, msp-77, Y25C1A.7, T07D3.4, F40D4.12,
T09D3.3, F36G3.1, chil-26, srw-134, F56D5.2, F44F4.9, vars-1, skr-5, olrn-1, Y59E1B.1, oig-4, nsph-3.2, slc-17.1, K09C4.7, F43G6.17, F34D10.8, R02D5.6, C49G7.7, idpp-8, R08C7.1, rpt-4, wac-1.2, T13H5.1, C25D7.9, F36H1.11,
tag-138, F55C9.15, Y69A2AR.24, F34D6.1, K07H8.12, ufc-1, sel-15, C01B4.6, set-5, ins-18, bus-10, ttr-53, ugt-66, T22F7.5, ZK1236.9, C28H8.2, srbc-71, C14A6.13, R166.2, oig-1, K12H6.10, scpl-1, ZC239.4, Y48G1C.8, twk-47,
Y55F3AM.9, R10F2.4, C25G4.2, unc-112, lonp-1, vha-8, try-15, C49H3.16, taco-1, Y82E9BL.5, nucb-1, M02F4.1, dgs-1, spin-2, dcaf-13, C44H9.6, W09C3.8, pud-2.1, K10H10.10, str-77, D1086.18, mei-1, nssp-75, ugt-22, pugs-7,
F22F4.4, gba-2, cah-6, Y17D7C.1, Y53G8AR.1, bath-3, irld-29, ZK792.5, prmt-7, spig-13, cht-1, srbc-13, msrp-4, bus-12, pbs-6, hcp-4, C50E3.5, smcr-8, F14F9.4, semi-1, sre-30, F15E6.5, gbh-1, K05C4.10, srg-53,
F25B4.4, C54G4.9, nstp-2, B0280.9, rps-21, Y73E7A.5, Y4C6B.3, grdn-1, Y105E8A.28, ndua-13, nobh-1, ctg-1, clec-113, try-6, prel-1, krr-1, F14F9.8, lgc-9, gst-13, glna-2, 21ur-15405, F13D12.3, F22E5.21, sru-38, Y37F4.7,
inx-6, clec-34, dnj-5, kri-1, kat-1, grk-2, oac-41, rpap-3, ndx-8, mfsd-8.1, K09C6.3, dhs-4, T22C1.8, gcy-12, srbc-84, F43C11.10, rmd-5, F26B1.1, camt-1, F41C3.8, W01C9.2, srw-83, unc-63, hil-6, T27E7.9,
bud-31, cnep-1, frm-10, clec-78, clec-245, str-33, C17H12.11, pdi-6, ncbp-2, mrpl-32, Y57E12B.10, uggt-1, col-93, ZK1098.6, dbr-1, F41F3.1, glb-2, glb-18, npr-23, dgk-5, B0207.10, srh-47, mfsc-1, C16B8.4, srt-6,
try-8, F15H9.1, tag-340, T14A8.2, ZC334.13, ugt-50, B0507.3, Y43F8B.14, egl-27, tomm-20, nhr-109, ZK938.3, R03G8.6, btbz-2, tomm-22, sym-4, C45B11.9, M163.6, nssp-77, Y71G12B.10, nhr-196, oxi-1, F14F3.4, W08F4.12, str-73,
srh-24, got-2.2, C54D10.4, C25F9.11, dip-2, F47B7.5, Y116A8C.25, mrpl-20, Y95B8A.4, clec-96, F16F9.1, swt-3, nhr-209, cyn-16, C45G9.4, nhr-291, ZK938.10, C15H9.11, ZK1127.5, T06D10.3, Y50C1A.2, str-145, C18B2.5, F46C3.2, T26G10.9,
Y71F9B.15, F43G9.4, flp-2, del-3, Y67D8B.1, F59E11.6, fitm-2, F23F1.6, Y102A5C.27, ceh-2, ZK688.4, E02A10.3, F32H2.7, F53H4.4, cku-80, F59A7.8, Y1A5A.2, C06C6.6, coh-3, srx-2, noah-2, trmt-6, T19D12.2, comp-1, xnp-1,
C49H3.12, nmur-1, hil-3, tni-4, T28B11.1, ssp-11, F54C1.8, srj-16, hpo-7, frh-1, C25E10.16, H38K22.4, cutl-10, bec-1, F43H9.3, C46E10.2, R01E6.7, K04G11.3, nhr-90, syg-1, nhr-110, fos-1, cct-1, F47G3.4, F35H10.6,
rsp-4, C01H6.8, D2023.4, his-37, Y56A3A.33, C34F6.12, K12H4.7, sqv-1, sre-28, athp-2, tkr-2, tat-4, C03B1.9, gst-15, T08G5.3, K06B4.4, C33H5.16, clec-258, str-129, sfxn-1.2, ech-9, F09G2.1, irld-41, T26A8.4, C03B8.3,
F42A10.9, fbxa-30, F28F9.2, K09C8.7, Y37E11AL.1, F15E6.9, zig-6, C04F12.8, pek-1, msi-1, R04B3.1, har-2, elo-2, Y110A7A.15, F20D6.1, F10G2.1, Y58A7A.3, gclm-1, R03D7.15, asb-2, str-106, C18H7.6, emb-27, fbxc-54, F11E6.10,
glr-9, mab-20, D1007.9, mlh-1, F57G9.3, B0222.5, gpx-5, K10C2.8, srb-3, ttr-7, del-2, C50D2.1, numr-1, W04G5.7, F52B5.2, Y73B6BL.14, ribo-1, M04F3.4, mtss-1, T28A11.6, nas-14, R02C2.7, ippk-1, clec-182, R04E5.7,
Y53G8AL.1, rps-17, H05O09.3, Y69A2AR.32, R13H4.6, C26B9.7, D1014.4, C49C8.3, rpn-11, C46H11.3, pax-1, F58A6.9, gst-43, F43E2.6, EGAP2.1, C41G7.7, sra-1, ZK783.6, Y22D7AR.7, str-8, Y53F4B.10, col-162, F18A1.7, F20G2.6, cest-3,
C06B3.16, Y41E3.7, sqt-2, C40C9.4, T08A9.13, acr-18, K03C7.3, bath-36, srh-186, Y113G7A.16, unc-89, cat-6, fbxb-100, dnj-7, cdk-9, ptr-19, E03H4.4, W05B10.3, str-190, let-765, fbxa-156, pqn-65, ZK1127.12, zipt-7.1, lir-3,
nhl-2, mcm-5, ethe-1, rnh-1.2, mib-1, C05D12.1, ZK813.6, ngp-1, Y46B2A.3, AH10.2, irld-39, sel-12, top-2, nssp-49, srsx-32, ife-2, C54F6.17, Y51H4A.2, heri-1, K08C7.4, acs-17, K10F12.7, F44A2.5, moe-3, B0524.3,
F57G4.1, mdf-1, Y46G5A.22, W06D12.6, ZK666.2, F25H5.10, exc-7, slc-25A21, aos-1, F33E2.5, ehn-3, sra-23, clec-60, ugt-17, nlp-80, nspb-4, Y39B6A.34, cebp-1, R06C7.2, W10G11.19, srbc-25, K10C3.5, T04F3.4, F33D11.6, eef-1G,
sre-16, W05F2.7, nhr-100, str-82, Y55B1AR.2, C48B6.9, T25B9.1, srxa-18, M01F1.9, F14F9.2, T03D3.5, chs-2, inpp-5K, rsp-7, K01D12.1, srx-13, cyn-2, ile-2, ZK1098.12, cyp-13A6, srx-90, pis-1, spe-8, hrdl-1, tsp-18,
ksr-1, T23F1.3, ncbp-1, gcy-8, nhr-57, B0564.2, C29F9.12, eat-3, pals-14, hsp-90, nrf-6, ZK105.8, C25F6.1, R12C12.10, T04F8.2, fbxa-184, swsn-3, W04C9.6, sfrp-1, K07H8.11, ttr-24, glct-5, C13A2.7, tps-1, F23A7.5,
T07D10.1, ptr-21, F56D2.2, adal-1, F46B3.14, axl-1, B0024.18, fbxb-82, T04B8.1, fax-1, F40G12.6, F14F7.7, bca-1, C39B5.10, cdh-5, ugt-31, elo-4, Y43F8B.15, T15H9.5, bcl-7, F43C1.7, spe-12, K01D12.8, F11G11.5, W06G6.20,
C27H6.9, srt-47, hlh-17, F41H10.9, srj-45, col-19, ins-6, sri-11, ZK1320.3, R04B3.3, M57.1, C27A7.5, F07C3.16, nlp-64, srh-190, F53F4.15, mex-6, F22B3.5, Y68A4B.3, mec-9, nssp-45, fbxa-66, miro-1, C11D2.7, pfkb-1.2,
dhhc-12, fbxa-218, pugs-9, eif-3.H, blmp-1, nhr-120, R148.5, F12F6.17, denn-4, cyp-13A5, rpc-1, csp-3, srx-121, slc-17.9, drap-1, trpp-8, Y26D4A.3, F28F8.9, F55B11.7, clec-144, F13C5.3, Y73B6BL.31, col-122, acs-7, srg-3,
gpx-7, srlf-18, cbd-1, F16G10.1, K05C4.3, Y116A8C.29, C09E7.5, trx-5, sdz-10, F57F4.1, spat-1, C01G10.9, ucr-2.3, ZC374.2, F35F10.13, srx-95, ddr-2, oac-1, cmt-1, Y6E2A.1, gcy-4, R09E10.10, C45B2.8, C55A6.10, acbp-3,
C09G1.4, hzl-1, kbp-5, M01G12.9, fbxa-195, F20D6.2, F19B10.4, cec-6, spp-18, F56D5.3, ceh-48, Y53F4A.2, ula-1, zig-7, T24C12.4, C25D7.16, best-2, Y73F8A.32, F47D12.9, ptr-25, tsen-34, F07G11.1, C32D5.8, fozi-1, T26G10.8,
F56C4.4, F07A11.4, C24A3.4, inpp-4B, fbxa-214, F19C7.8, T05F1.11, R09A8.9, hpo-8, F35H8.1, C08A9.3, C09E7.9, hst-3.1, F15H10.12, Y40C7B.5, F38A5.8, EEED8.4, trmt-10C.2, rsa-2, pqn-67, C45B2.2, C55H1.1, Y73F8A.1159, F52C6.4, R107.5,
T19A6.1, F23C8.1, C46H11.6, lin-38, nduc-2, fbxa-51, syf-1, dct-5, Y71F9AL.9, Y17G9A.2, spv-1, clh-1, frpr-21, F56H9.8, F30A10.2, rpn-12, srz-18, pqn-59, cyp-33C8, clec-79, fbxc-17, F15B9.10, F43G6.16, B0507.2, C37A5.3,
eif-1.A, ZC132.8, tax-6, blos-4, F55H12.2, fbxl-4, aakb-2, ubxn-4, F49C5.12, rab-18, nep-3, ZK757.1, T06C12.11, ilc-17.1, srj-15, T23B12.5, Y18H1A.4, rmh-1, srt-38, fbxa-113, Y59E9AR.2, spp-15, fbxa-174, fbxa-194, Y69A2AR.25,
math-47, F08A7.1, ech-1.2, fem-3, inx-11, srg-8, D2096.5, str-78, sut-1, Y51H7C.10, eri-9, rnp-7, btb-11, R06A10.4, C26B2.7, lars-1, Y47D9A.5, lite-1, F18E9.8, C23H3.5, F46F11.8, F19G12.11, spe-36, adbp-1, K02D3.2,
irld-55, srh-68, egl-4, pax-2, vps-18, C17E4.11, cosa-1, srw-4, H12D21.11, kin-15, akap-17A, C36H8.1, unc-84, fip-6, Y47G6A.14, srbc-63, lin-45, nduf-5, rpa-1, nas-7, R02E12.5, C56G7.2, glct-2, hcp-3, B0334.13,
F26F4.8, Y53F4B.9, Y105C5A.1272, T07D4.2, ugt-43, T25B2.4, F55G11.1, nhr-281, trpp-9, T20G5.9, Y57G11C.21, Y53G8B.1, rsp-6, F35E8.13, tsp-11, F22D6.8, C01B7.7, F21D9.4, str-111, C34B4.5, gipc-2, K07F5.17, mlst-8, mstr-2, C35D10.6,
F53G12.13, C42C1.12, Y40B10A.4, tads-1, rpy-1, srt-39, Y119C1B.12, C54E10.3, acs-16, Y48G10A.2, fbxc-5, C36B7.4, T01B7.13, hpo-35, K05F6.12, F10E7.11, tag-243, flp-1, ubc-19, ets-8, F59E12.3, T13C5.10, hira-1, slc-25A51, Y26G10.4,
pah-1, C46F11.6, T25B9.11, C05B5.12, sec-61.G, C24D10.4, sri-37, C44C10.3, xbp-1, K11H12.8, spp-7, srz-64, F39B2.3, qdpr-1, nhr-141, B0454.5, mrps-17, gcy-31, nhr-195, pat-12, Y71A12B.12, F38B6.7, faah-4, F20E11.17, cyp-34A7,
T24H10.1, W02D9.9, daf-16, snf-11, taf-6.1, F13C5.2, etfb-1, C10C5.5, gmn-1, T27E7.3, srh-141, 21ur-11728, srh-38, fbxb-70, taf-7.2, gtnt-4, F47C12.1, nhr-182, rsp-3, ZK1321.1, dnc-4, twk-9, C42D8.9, byn-1, rgba-1,
nte-2, W02D3.12, egl-9, F38E1.6, srv-21, F56H11.6, magu-1, mppb-1, scl-3, gnrr-7, C01A2.9, R09H10.2, R10D12.6, F16H6.4, F36A2.12, srr-7, act-3, nssp-4, E04F6.8, slcf-2, mcm-7, T02B11.6, Y49E10.25, C34C12.2, H39E23.2,
oac-34, glr-6, C18A11.1, T03E6.8, fbxa-145, rbm-42, M04D8.8, urb-1, nlp-78, R148.7, nsph-3.1, Y53F4B.19, agl-1, fbxa-221, Y11D7A.10, F53C3.6, snrp-200, idpb-3, srsx-21, F16B4.7, egc-1, hosl-1, lin-33, nhr-211, C14E2.1,
pfd-6, F40G9.19, B0261.6, natc-2, msrp-6, srh-268, srbc-27, pkd-2, R04B3.2, zmp-6, tbb-6, F35C11.3, H12I13.6, F26F4.5, epic-3, Y71F9AL.10, ZK1290.13, F07F6.2, ifc-1, sorb-1, ZK1058.3, C45B11.6, tmem-24, F29A7.6, Y47G6A.32,
hgap-1, col-167, chil-15, T21E12.5, F26A1.3, Y38F2AR.12, gnrr-4, tag-96, F26A3.4, F47H4.2, R102.3, tac-1, scc-2, odr-10, C27A7.9, acr-12, unc-59, nhr-233, F07C6.4, B0304.4, W08E12.5, dct-11, pat-9, pbrm-1, daf-22,
ZK177.11, srrt-1, ugt-35, daf-4, F07B7.8, srh-17, lido-16, W07G1.7, gpx-6, tbx-41, gtnt-36, R11D1.13, rab-21, srd-54, F40C5.2, C28H8.8, Y46G5A.29, R12G8.1, F41E6.8, nape-1, mct-6, F33E2.7, png-1, F26F4.12, C14B9.2,
Y97E10AR.4, F14H3.15, M01E5.4, F28F5.6, fig-1, srx-114, C30G12.2, sdz-33, strm-1, K09D9.1, F38G1.3, srw-71, F48F5.6, srj-19, del-10, atp-3, skr-20, C44C10.11, mff-2, ppw-1, twk-3, E02H4.8, Y97E10AR.6, sta-2, F54C1.6,
F35F10.4, fbxa-90, B0563.8, C27H5.2, Y71F9AL.1, Y105C5A.22, ZK84.2, ZC477.2, cku-70, eif-2beta, C34F6.9, C27H2.2, F44E2.6, Y37E11AL.9, frm-4, eelo-2, C47E8.11, F13D11.3, R10D12.7, thoc-2, Y102A5C.4, unc-70, C15B12.1, srj-1, enpp-1,
K06A4.7, F22F7.7, mlt-4, sre-13, gpd-3, spe-4, Y55F3BR.1, Y71H2B.5, Y65A5A.2, cya-1, cogc-8, T23G7.2, W03D2.11, T22B2.3, F32D8.4, T05C3.2, lmn-1, sre-48, ttc-4, F26F2.9, rps-2, irld-57, adr-2, dlk-1, Y47D9A.4,
W05H5.1, tsp-15, fln-2, zipt-2.2, xol-1, spig-3, W02H5.2, F22F4.5, R03H10.6, cutl-21, immp-2, F10C2.3, Y105E8B.9, Y11D7A.5, ubc-26, Y37E11B.2, dph-6, spgt-1, pqn-84, Y22D7AL.7, C54G4.5, nmat-1, T05C3.6, Y116F11A.1, ubc-6,
emb-9, nstp-7, hpo-12, gtnt-7, F54B8.4, Y38H6C.9, srg-44, C34D4.2, grsp-3, Y71G12B.13, Y40B10B.1, srd-12, cul-1, soc-1, C17H11.1, F34H10.3, Y60C6A.2, Y40H7A.11, spcs-1, R13A1.1, sago-2, ndua-2, T26E3.5, ZK813.7, wdr-23,
gbb-1, rcan-1, clec-43, C41G7.8, dhhc-14, apg-1, F36D1.4, inx-9, pcf-11, C14C11.1, gon-4, dlst-1, C17B7.2, hsp-16.1, npax-3, fbxa-16, K01A11.1, T13G4.5, ntr-2, nhr-128, F46F5.8, nish-1, lelo-4, K07E8.6, F48E8.8,
his-3, C35A11.3, R186.8, T13A10.2, Y106G6E.8, Y106G6D.2, rnp-6, flwr-1, clec-219, tufm-1, zip-6, pad-1, T02G5.11, K09C4.4, math-46, T22B7.7, gls-1, let-522, K12H6.7, inx-13, sptl-2, C17E4.10, W02D9.7, vti-1, rpb-6,
npr-14, C09F12.3, sms-3, srd-15, fbxa-137, B0238.13, nuc-1, sel-5, strd-1, dlg-1, F43C11.4, K04G2.9, del-6, dlat-2, srab-24, K10G4.5, ceh-8, Y47G6A.3, K06A4.2, fbxa-169, tag-344, nssp-20, Y73B3A.9, clec-129, snf-7,
ZK669.5, Y82E9BR.5, C44B11.1, emc-5, mogs-1, gtbp-1, Y54G2A.24, fbxa-148, Y59H11AR.3, C09G9.8, sre-51, F32E10.5, fbxa-53, nhx-8, str-247, Y69H2.1, gmps-1, C24H11.1, F44E5.1, pqn-8, F58F6.5, pyk-1, C17H11.5, exos-9, nlp-23,
lys-10, K07F5.16, acl-1, F17H10.2, cest-35.2, srx-92, snx-6, F20A1.8, F59B1.8, str-230, C31H5.4, hsp-6, him-17, bath-20, zip-3, vps-8, F56D2.3, kreg-1, marc-2, arl-3, grd-12, R02D3.8, srlf-12, Y47D7A.6, srg-27,
K09C6.2, lips-17, srb-1, popl-1, sir-2.2, srh-236, F58D12.3, T07A5.1, Y45F10D.6, K06H6.5, arrd-25, sru-39, str-261, rfgp-1, col-40, npr-44, nssp-58, mpdu-1, smf-3, arl-6, bltp-2, str-220, pqn-36, sea-2, grd-5,
F14H12.6, T27F6.6, pccb-1, mog-2, C26C6.9, K02D10.4, F13A2.4, mks-6, Y71H2AR.2, syg-2, catp-7, sru-47, F38B6.4, snrp-40.1, F56B3.11, cest-32, far-8, C05D9.9, ZK909.3, rab-8, hsp-25, F32H2.10, nssp-39, sup-36, gld-3,
clec-67, lmd-2, him-4, mboa-2, col-96, Y6B3B.1, gst-8, srh-237, T22B2.2, F35E12.9, C03H12.1, Y4C6B.7, stg-2, F55A11.7, rtfo-1, ugt-40, clec-105, T17A3.12, tub-2, srw-118, acbp-1, E01A2.8, snt-2, pgl-3, K12C11.3
